Organism: Homo sapiens
Source: Harmonizome dataset COMPARTMENTS Text-mining Protein Localization Evidence Scores
Set type: cellular component
Association: protein-cellular component associations from automated text-mining of biomedical literature
Measurement: association by text-mining

Genes (49):
- UQCRFS1 (ubiquinol-cytochrome c reductase, Rieske iron-sulfur polypeptide 1)
- CLEC3A (C-type lectin domain family 3 member A)
- CLEC2B (C-type lectin domain family 2 member B)
- CLEC10A (C-type lectin domain containing 10A)
- CDSN (corneodesmosin)
- FES (FES proto-oncogene, tyrosine kinase)
- GPR152 (G protein-coupled receptor 152)
- DECR1 (2,4-dienoyl-CoA reductase 1)
- BFSP2 (beaded filament structural protein 2)
- CTU1 (cytosolic thiouridylase subunit 1)
- ATP5F1E (ATP synthase F1 subunit epsilon)
- YME1L1 (YME1 like 1 ATPase)
- ZNF197 (zinc finger protein 197)
- SLC30A2 (solute carrier family 30 member 2)
- CXXC5 (CXXC finger protein 5)
- RPS11 (ribosomal protein S11)
- CRYZ (crystallin zeta)
- CLPP (caseinolytic mitochondrial matrix peptidase proteolytic subunit)
- PIGN (phosphatidylinositol glycan anchor biosynthesis class N)
- ATP5PF (ATP synthase peripheral stalk subunit F6)
- CNTN3 (contactin 3)
- PAF1 (PAF1 component of Paf1/RNA polymerase II complex)
- ATP5F1B (ATP synthase F1 subunit beta)
- RPS18P12 (ribosomal protein S18 pseudogene 12)
- RPS18 (ribosomal protein S18)
- ATP5PO (ATP synthase peripheral stalk subunit OSCP)
- RPL14 (ribosomal protein L14)
- TXN (thioredoxin)
- ALDOC (aldolase, fructose-bisphosphate C)
- ALDOB (aldolase, fructose-bisphosphate B)
- RPS8 (ribosomal protein S8)
- BMPR2 (bone morphogenetic protein receptor type 2)
- DNAH8 (dynein axonemal heavy chain 8)
- ALDOA (aldolase, fructose-bisphosphate A)
- TAMALIN (trafficking regulator and scaffold protein tamalin)
- ATP12A (ATPase H+/K+ transporting non-gastric alpha2 subunit)
- ATP4A (ATPase H+/K+ transporting subunit alpha)
- FDXR (ferredoxin reductase)
- SOD1 (superoxide dismutase 1)
- RPL22 (ribosomal protein L22)
- RPIA (ribose 5-phosphate isomerase A)
- CRABP2 (cellular retinoic acid binding protein 2)
- PNPT1 (polyribonucleotide nucleotidyltransferase 1)
- APEH (acylaminoacyl-peptide hydrolase)
- CYP26A1 (cytochrome P450 family 26 subfamily A member 1)
- HSD17B6 (hydroxysteroid 17-beta dehydrogenase 6)
- CRHR1 (corticotropin releasing hormone receptor 1)
- RPS3 (ribosomal protein S3)
- SPX (spexin hormone)

Set: cytochrome b6f complex
Complex that transfers electrons from reduced plastoquinone to oxidized plastocyanin and translocates protons from the stroma to the lumen. The complex contains a core structure of three catalytic subunits: cytochrome b, the Rieske iron sulfur protein (ISP), and cytochrome f, which are arranged in an integral membrane-bound dimeric complex; additional subunits are present, and vary among different species. (Gene Ontology, GO_0009512)
